Organism: Homo sapiens
Source: Harmonizome dataset HPO Gene-Disease Associations
Set type: phenotype
Association: gene-phenotype associations by mapping disease genes to disease phenotypes
Measurement: association by data aggregation

Genes (7):
RAB23 TWIST1 HYLS1 CREBBP KIF7 LMBR1 CANT1

Gene list: duplication of phalanx of hallux
Partial or complete duplication of one or more phalanx of big toe. (Human Phenotype Ontology, HP_0010066)
Link: http://compbio.charite.de/hpoweb/showterm?id=HP:0010066
